# elbow

Organism: Mus musculus
Source: Alliance of Genome Resources curated wild-type expression
Aspect: anatomical structure

Genes expressed here (20):
- Hoxa11 (homeobox A11): (TS27, RNA in situ) PMID:34010606; (TS27, knock-in reporter) PMID:34010606
- Cnpy4 (canopy FGF signaling regulator 4): (TS22, RNA in situ) PMID:35504891
- Rspry1 (ring finger and SPRY domain containing 1): (TS26, immunohistochemistry) PMID:26365341
- Isl1 (ISL1 transcription factor, LIM/homeodomain): (TS23, RT-PCR) PMID:22972626
- Hoxc10 (homeobox C10): (TS24, RT-PCR) PMID:22972626; (TS23, RT-PCR) PMID:22972626
- Foxd4 (forkhead box D4): (TS23, RT-PCR) PMID:22972626
- Meox1 (mesenchyme homeobox 1): (TS23, RT-PCR) PMID:22972626; (TS24, RT-PCR) PMID:22972626
- Hoxc9 (homeobox C9): (TS23, RT-PCR) PMID:22972626
- Sfrp2 (secreted frizzled-related protein 2): (TS23, RT-PCR) PMID:22972626
- Wif1 (Wnt inhibitory factor 1): (TS23, RNA in situ) PMID:19185060
- Tbx4 (T-box 4): (TS23, RT-PCR) PMID:22972626; (TS24, RT-PCR) PMID:22972626
- Rspo2 (R-spondin 2): (TS23, RT-PCR) PMID:22972626; (TS24, RT-PCR) PMID:22972626
- Sox9 (SRY (sex determining region Y)-box 9): (TS24, RT-PCR) PMID:22972626; (TS23, RT-PCR) PMID:22972626
- Gdf5 (growth differentiation factor 5): (TS23, RT-PCR) PMID:22972626; (TS20, RNA in situ) PMID:9012517
- Tgfbi (transforming growth factor, beta induced): (TS23, RT-PCR) PMID:22972626
- Tppp3 (tubulin polymerization-promoting protein family member 3): (TS22, RNA in situ) PMID:19235716
- Itga11 (integrin alpha 11): (TS23, RT-PCR) PMID:22972626
- Cxcl9 (C-X-C motif chemokine ligand 9): (TS23, RT-PCR) PMID:22972626
- Pitx1 (paired-like homeodomain transcription factor 1): (TS23, RT-PCR) PMID:22972626
- Hoxd11 (homeobox D11): (TS27, RNA in situ) PMID:34010606

Further genes annotated to more specific terms (32):
- Htra1 (HtrA serine peptidase 1)
- Pamr1 (peptidase domain containing associated with muscle regeneration 1)
- Arsj (arylsulfatase J)
- Gdf6 (growth differentiation factor 6)
- Pdgfc (platelet-derived growth factor, C polypeptide)
- Arsi (arylsulfatase i)
- Chrd (chordin)
- Matn3 (matrilin 3)
- Sulf1 (sulfatase 1)
- Fgf18 (fibroblast growth factor 18)
- Atp6v1b1 (ATPase, H+ transporting, lysosomal V1 subunit B1)
- Fgf6 (fibroblast growth factor 6)
- Boc (BOC cell adhesion associated, oncogene regulated)
- Hoxa10 (homeobox A10)
- Mmp9 (matrix metallopeptidase 9)
- Col2a1 (collagen, type II, alpha 1)
- Cd44 (CD44 antigen)
- Dcx (doublecortin)
- Sulf2 (sulfatase 2)
- Pax1 (paired box 1)
- Osr1 (odd-skipped related transcription factor 1)
- Satb2 (special AT-rich sequence binding protein 2)
- Trps1 (transcriptional repressor GATA binding 1)
- Aldh1a3 (aldehyde dehydrogenase family 1, subfamily A3)
- Enpp2 (ectonucleotide pyrophosphatase/phosphodiesterase 2)
- Zfp449 (zinc finger protein 449)
- Itgb1bp2 (integrin beta 1 binding protein 2)
- Wnt9a (WNT family member 9A)
- Col6a1 (collagen, type VI, alpha 1)
- Egfr (epidermal growth factor receptor)
- Prrx1 (paired related homeobox 1)
- Osr2 (odd-skipped related 2)

Identifier: EMAPA:17414
Parent terms: part of arm
Child terms with annotated genes: elbow mesenchyme (30); elbow joint (6)
